# Mesenchymal cells, Caudal fin

Organism: Danio rerio
Source: singleCellBase
Tissue: Caudal fin

Markers, PMID 32851162 (2):
msx1b twist1a

Papers: Cellular diversity of the regenerating caudal fin
